Organism: Xenopus laevis
Source: Alliance of Genome Resources disease annotations
Evidence codes: IEA electronic annotation

Associated genes (2):
- cry1.S (cryptochrome circadian regulator 1 S homeolog): implicated via orthology, IEA based on CRY1 (Hsa)
- cry1.L (cryptochrome circadian regulator 1 L homeolog): implicated via orthology, IEA based on CRY1 (Hsa)

Disease: delayed sleep phase syndrome
A sleep disorder characterized by an extreme evening preference, sleep-onset insomnia, and difficulty in awakening at the desired time.
Identifier: DOID:0111141
Synonyms: DSPD
Parent terms: is a advanced sleep phase syndrome
